GO term: protein localization to actomyosin contractile ring
Species: Caenorhabditis elegans
Database: Gene Ontology annotations
Description: A process in which a protein is transported to, or maintained at, the actomyosin contractile ring.
Identifier: GO:1990179
Synonyms: protein localisation to actomyosin contractile ring
Parent terms: is a protein localization to cell cortex; is a protein localization to cell division site; is a protein localization to actin cytoskeleton
Aspect: biological process
Evidence codes: IMP mutant phenotype

Genes annotated directly (1):
- ham-1 (Stork-head box protein ham-1): involved in, IMP (happens during asymmetric neuroblast division) PMID:23946438
